# N-acetylglucosamine deacetylase activity

Organism: Mus musculus
Source: Gene Ontology annotations
Aspect: molecular function
Evidence codes: IDA direct assay; IEA electronic annotation

Catalysis of the reaction: N-acetyl-D-glucosamine + H2O = D-glucosamine + acetate.

Genes annotated directly (4):
- Ndst1 (N-deacetylase/N-sulfotransferase (heparan glucosaminyl) 1): enables, IDA PMID:11087757; IDA (part of heparan sulfate proteoglycan biosynthetic process) PMID:18487608; IEA
- Ndst2 (N-deacetylase/N-sulfotransferase (heparan glucosaminyl) 2): enables, IDA PMID:11087757; IDA (part of heparan sulfate proteoglycan biosynthetic process) PMID:18487608; IDA (part of heparan sulfate proteoglycan biosynthetic process) PMID:27387504; IDA (part of heparan sulfate proteoglycan biosynthetic process; occurs in Golgi apparatus) PMID:8294485; 1 more
- Ndst3 (N-deacetylase/N-sulfotransferase (heparan glucosaminyl) 3): enables, IDA PMID:11087757; IEA
- Ndst4 (N-deacetylase/N-sulfotransferase (heparin glucosaminyl) 4): enables, IDA PMID:11087757; IEA

Identifier: GO:0050119
Parent terms: is a hydrolase activity, acting on carbon-nitrogen (but not peptide) bonds, in linear amides; is a deacetylase activity
